Organism: Homo sapiens
Source: CellMarker 2.0
Tissue: Vocal cord
Condition: Laryngeal Squamous Cell Carcinoma

Marker genes (1):
- CD163 (CD163 molecule): experiment (PMID 32638385)

Cell type: M2 macrophage, Vocal cord, Laryngeal Squamous Cell Carcinoma
Cell Ontology: CL:0000890
Papers: Cellular heterogeneity landscape in laryngeal squamous cell carcinoma. International journal of cancer 2020 (PMID 32638385)
